Compound: Ro5-4864
Species: Homo sapiens
Database: Probes & Drugs

Targets (4):
- GAA (alpha glucosidase): biochemical pActivity 4.5
- GABRA1 (gamma-aminobutyric acid type A receptor subunit alpha1): biochemical pActivity 6.12
- LMNA (lamin A/C): biochemical pActivity 5.1
- TSPO (translocator protein): biochemical pActivity 8.59; cellular pActivity 8.0
